# M.vr

Organism: Caenorhabditis elegans
Source: Alliance of Genome Resources curated wild-type expression

post-embryonic cell of pedigree M.vr

Genes expressed here (3):
- hlh-8 (Twist-related protein): (Nematoda Life Stage, immunohistochemistry) PMID:9716413; (Nematoda Life Stage, in situ reporter) PMID:9716413
- inx-3 (Innexin-3): (Nematoda Life Stage, immunohistochemistry) PMID:12679112
- mls-2 (Homeobox protein mls-2): (Nematoda Life Stage, immunohistochemistry) PMID:16107479

Identifier: WBbt:0007191
Parent terms: is a post-embryonic cell
